Organism: Homo sapiens
Source: miEAA, miRPathDB GO Biological process mature

microRNAs (10):
hsa-miR-452-5p, hsa-miR-29a-3p, hsa-miR-6804-5p, hsa-miR-6755-5p, hsa-miR-29b-3p, hsa-miR-29b-1-5p, hsa-miR-574-3p, hsa-miR-503-5p, hsa-miR-4467, hsa-miR-143-3p

microRNA set: body morphogenesis
